# ERT1 (Ert1p)

Organism: Saccharomyces cerevisiae
Source: ChIP-Atlas target genes
Method: ChIP-seq peaks within 5 kb of the transcription start site, averaged over public experiments; at most 1,000 genes are listed

Genes ranked by mean peak score (1000):
UBP11 PCK1 PCC1 ESL2 BAS1 YLR162W YLR161W YLR159W YLR159C-A YLR157C-C YLR156W YLR156C-A YLR154C-H SHH4 RRT15 PUS5 MAS1 ASP3-4 ASP3-3 ASP3-2 ASP3-1 YDJ1 SUN4 RPL9B MTQ1
FKH2 AQR1 YMC2 VID24 SIF2 IML3 EXO84 AIM3 TFA1 TCD2 MAE1 IXR1 GPX1 YLR046C NFG1 TRX1 STU2 PDC1 AFB1 YGR240C-A YAP1802 SDA1 MPC3 LSC2 BRF1
YBL029W YBL029C-A YBL028C SHE1 RPL19B PET9 HEK2 AAC3 AAC1 YMR196W RPL36A MRPL24 ICY1 CMC4 YHL017W SPO11 OPI1 NPR3 APM2 AIM17 UFO1 RPM2 PRE8 PAB1 AIM33
PRP28 PEX5 AMD2 TCA17 FRD1 YLR154C-G TAR1 YDR246W-A TRS23 MNN10 YOL103W-A YLR256W-A YGR038C-A YML040W YLR227W-A YJR026W YDR261C-C RNH203 ACS2 GTA1 IES6 GLY1 GDA1 YPR158C-C YPL257W-A
YLR157C-A YGR027W-A YER137C-A YDR365W-A YJR027W YIL060W VHR1 SNP1 RGI2 ARC15 YPR137C-A YAR010C YDR261C-D YPL257W-B YLR157C-B YER138C YJL218W REE1 IMA5 HXT8 YOL155W-A IMA2 HXT11 HPF1 YHR218W
YHL050C YHL049C YER189W YBL111C YOL103W-B YML039W YER138W-A YFL068W YER190C-B YGR161W-A YFL002W-B TPO1 ISA1 HSP104 GPI13 FRA1 TCM62 QDR3 CST26 YDR261W-A YPR203W YFL065C URA3 TIM9 PMP2
MMS21 EAF5 SPP1 RDS2 ODC1 ISU1 GIP3 COX11 PET18 MAK32 MAK31 HTL1 UBC5 PAU9 RHB1 NPP1 YML133C YLL066C YGL007C-A YGL006W-A PMC1 PMA1 LEU1 YFL066C YPR202W
YFL064C YGR054W YGR050C UFD1 TFC4 SCM4 FMP48 YIL055C YCR023C SLM5 HSP30 YMR247W-A GTO3 GAD1 YHL048C-A YLL067C YML054C-A YML053C YFL012W SUR7 SPC2 SMX2 MDJ1 LPD1 IMD4
IES1 HSP12 GNA1 GAL80 CYB2 AIM32 YHR219W YRF1-4 YLR464W YEL076C-A YRF1-2 YPR204W PGM2 PGM1 YGR122W YGR121W-A PPT1 MEP1 ASN2 YRF1-8 YRF1-5 YRF1-1 IMA4 IMA3 UBC8
UBC6 UBC4 GLC3 GCN4 YOR192C-B YLR410W-B YLR410W-A YGR161W-B YFL002W-A YDR210W-B YDR034C-D YCL020W YCL019W PAU5 GAT1 FRS2 EPL1 BUD27 PHM7 MHF1 DUF1 ATG34 ADH1 STI1 RIM1
FEN2 DFG16 CIN5 BUB3 YRF1-7 YRF1-6 YRF1-3 YOR105W VAM3 RGS2 PIN2 OST2 LEU9 INP53 YOR394C-A YGR035W-A YGR035C PAU22 PAU21 ORM1 CAX4 ACB1 IMD2 HST3 YOR302W
RAX1 MBF1 ISW2 CPA1 BUD7 COS8 YJR028W RKR1 VPS17 LOS1 IDH2 EFT2 EFT1 BAG7 YBL112C URE2 PDR16 JJJ1 ELA1 CSL4 YNL054W-A TRP1 SOK1 SNQ2 GAL3
YBL113C YDR261W-B YAP6 SWM1 RKM4 HSP78 EXG2 YOL014W IRC10 HTZ1 HRD1 CMK2 UMP1 SWD3 SMY2 FZO1 EHT1 ECM31 DTR1 YPR158W-A YOR142W-A YMR051C YML045W-A YGR161C-C YER159C-A
YDR316W-A YDR098C-A YBR012W-A PAU6 PAU18 YDR444W SSN2 RPS17B ECM11 ADA2 YPR063C UBA3 ROX1 JID1 ISA2 HOS1 FCY1 ARO7 TDA7 RPS3 RHO5 MRPL22 IPI3 NUM1 KGD2
YKR041W UTH1 UIP5 SHB17 KAE1 GAP1 YOR192C-C VMA8 RML2 PAU2 YPR078C TKL1 OPY2 NOT5 MRL1 LTP1 YPR158W-B YMR1 LLP1 NNF1 CPS1 CPA2 ABM1 YHR022C-A YHR022C
YHR020W RPS27B ECM12 DED81 TIM21 RPL26B YML045W YDR316W-B MET17 HRI1 EXG1 ARR3 ARR2 ARR1 YDR365W-B YAR009C PTI1 MTR3 GTO1 CYS4 CHO2 TIM23 RCF2 PAU10 ARE2
ACC1 YPR137C-B YOR316C-A YDR239C SNU56 SFG1 HSH49 FAA1 COT1 YRB2 FIS1 EFM4 YLR227W-B YHR214W YHR213W-B YHR213W-A YAR068W YAR066W YAR064W YLL066W-B PPA2 LPX2 YGR038C-B SFK1 PAU24
OAR1 MDM35 DEF1 ASK1 MIX23 SPR3 PEF1 LST7 ERG25 YMR050C YCL021W-A KCC4 AGP1 DFP4 YHL042W EFM1 ECM34 ARN1 ZDS1 YMR272W-B URA10 SCS7 RRN9 RCE1 YMR046C
YMR045C YHR007C-A YEL077C YEL076C YBL005W-B YBL005W-A TDA3 STP2 SOD2 RPL27A MCM1 IOC4 ERG11 YJR056C HIT1 BUR6 YMR321C SNO4 HSP32 FET4 ERR3 ERR2 ERR1 ADH6 YFL067W
RRT13 RGI1 PMD1 MOT2 ICL1 GLC7 ARG56 YKL107W SLD2 KTI12 HAP4 ABF1 YPL264C YGR161C-D SPB4 DIP5 DIM1 DEG1 ACM1 VPS27 SWM2 RPC34 CIT1 ATO2 YPR196W
YLR036C YLR035C-A YER160C SGE1 PAU23 OPT2 BUD14 ADE1 YMR105W-A YKU80 SPG4 MYO5 ILV2 YEL075C YEL073C YOR142W-B NFS1 LEU2 YDR098C-B KCH1 BFA1 NCE103 IDH1 YER134C GDI1
YDR114C YDR109C PDS1 MRPL1 FOB1 ALT2 CAT2 MDV1 CCT7 YDR170W-A SUP35 SEC7 HSP42 SLS1 RRN5 PUT1 DPH6 YBR012W-B VAM6 THI3 RPP1A MRK1 MDH3 SYM1 NDL1
CQD2 HAP1 YDR210W-A UBX4 TVP18 NAT4 MOT3 IRC21 IPP1 HHT1 AVO2 ABF2 SOM1 PRB1 PCM1 HAT2 CIN8 TIF4631 RPC10 MRPL6 IMP3 DSE2 DCD1 CRP1 YDR034C-C
SPO20 SOK2 ERG5 BUD22 YLR345W RPL26A KAP95 DIC1 VPS24 SPC42 PRI2 PHD1 DCW1 NOG2 HOL1 ESF2 YBP2 PYC1 PUS2 MRH4 DUO1 ALG2 YBR298C-A MAL33 MAL32
MAL31 MAL12 YHR214C-C YHR214C-B FAR3 SPT2 SOR2 SOR1 MPH3 MPH2 HXT16 HXT15 YPK2 LAF1 VPS35 SRT1 SNA3 RPA34 INO1 DAS1 NRS1 SPT8 OSW2 MNL2 ERG3
VRP1 SPO77 RPP0 FKS1 YPR148C YPR147C YPR145C-A URN1 SUE1 NCE102 RPL16B RPL16A RPL11B PIL1 PDC6 MRP13 GCD2 CTT1 YPK1 YNL054W-B VAC7 PMU1 MYO3 LYS14 COS4
LFT1 YMD8 YAL037C-A CYC3 CLN3 CGI121 CDC19 YLR412C-A INA1 CTR3 BER1 YJR029W YGR027W-B YGR026W THG1 RPS25A YAP1 TYE7 MRPL39 GIS4 ERG6 YOR032W-A HMS1 EXO1 AKR2
DDI3 DDI2 COS1 YPP1 YOR1 YMR265C YMR262W YHR213W YHR212W-A YGR067C TPS3 SNG1 SCW4 SAP30 RSN1 RPB7 ROM1 PXR1 PMT6 PDR15 MRP20 FYV8 DIT1 CUE1 ART5
YOR192C-A OSI1 YKL070W YKL068W-A TAZ1 SPP382 NUP100 MEP3 LOA1 ATG17 VMA13 URA1 TIP41 TIF5 SRY1 SPO24 JEN1 GLN1 ERV2 YNR061C YER158C MYG1 TIF4632 RPT6 RNA15
RIM8 MNT4 FRE4 DST1 COG3 BIO3 ALG13 YDR541C ESF1 CDC40 SPG3 SAM3 SAM2 SAM1 RPL37B REC114 PSP1 PSO2 PLM2 LPP1 JLP2 GID8 GAT2 ERG29 CIN4
PHO12 PHO11 UBC1 SDS23 RAD6 PRM8 OLE1 GEP7 ERV14 YPT7 YOL164W-A YOL163W YOL162W YMR001C-A YML003W VRL1 VPS71 SFP1 RSC3 RPB2 PTK2 PMT7 PDR5 PAU20 MIX17
HNT2 GPI11 DUS3 CPR5 CDC8 CDC5 BDS1 BDF1 APS2 AIM34 YPC1 YBR184W YBR182C-A SMP1 RPS6B RPS6A PCH2 MBA1 SOL1 RSM19 MRPS12 HUB1 DBP6 ARC35 ABZ1
YPR015C MRX21 YBR085C-A RPL19A RPA135 RFC5 IST2 CMR3 SDH9 YJL043W RTT101 PAU12 LSC1 GYP6 COS6 ARP8 AIM22 UPC2 AHA1 ADR1 TOR2 PTK1 MNN4 GMC1 YJR149W
YGR161W-C TAM41 RTS3 RME1 NSR1 NQM1 NMA111 NAF1 ESBP6 DAN1 BAT2 YDR061W UBC9 MAK21 LCB2 AIM7 TVP15 BMH2 PUP2 NOP19 GCN5 PRP39 PRM6 DFP2 KTD1
DFP1 UIP3 PRM9 RLP7 DOM34 YPS6 IRC24 HYR1 GTT1 VPS28 TIM50 MFM1 CWC27 ALD6 YRB1 YIL082W-A YGR109W-B YGR109W-A YDR003W-A SDS3 RMD1 RCR2 NTH1 NHP10 MCD1
KTR7 CAB2 COX12 YLR225C YDL129W VCX1 UTP20 RPP1B PCL2 CDC48 BUR2 ADY4 YCR024C-B PMP1 YLR152C STM1 PCD1 THI21 PLB2 PLB1 HXT2 APM1 ADI1 ZEO1 YOL107W
YHL008C TPS2 SPE1 SNF11 SHR5 PXA2 PMP3 PAA1 MTR2 MTH1 MSB4 MDY2 IPT1 INO4 GLO2 FMP16 FAT3 DON1 DOA4 TLD1 ASH1 GTR2 YGP1 RPL42A PGA1
IGO1 CLB6 CLB1 CBK1 ASI2 YMR253C PUS9 PRM7 PHO89 HOR7 GPR1 GFD1 COX7 BSC1 YLR108C THS1 REX3 HOG1 CCW12 AIR1 AHP1 SRO77 YGL185C WAR1 TPN1
TIF34 TCP1 SWP1 STR3 RPL6A NDE1 MND1 MIM2 ICT1 HRT3 HMG2 HMG1 GTS1 GIS1 GCD6 FPR3 ERG27 DNF2 CHA4 ATG1 APC9 HHF1 RAD34 OMS1 IPK1
YOR342C YNL277W-A YDR262W MET2 DIN7 CAF120 BOR1 SEN34 RFA1 STB2 YDR524C-B SPS2 SPS1 SNA2 RTR1 RBA50 HLR1 EMP65 COX15 AGE1 FPT1 YIR018C-A YIR016W YAP5 UTR5
